ubiquitin
Homo sapiens, Enrichr library Pfam Domains 2019

Set type: genes whose proteins contain a domain or belong to a family
Resource: https://pfam.xfam.org/

Genes (42):
ANKUB1 BAG1 BAG6 DDI1 DDI2 ELOB FAU HERPUD1 HERPUD2 IQUB ISG15 MIDN NEDD8 OASL PRKN RAD23A RAD23B RPS27A SACS SF3A1 TMUB1 TMUB2 UBA52 UBB UBC
UBD UBFD1 UBL4A UBL4B UBL5 UBL7 UBLCP1 UBQLN1 UBQLN2 UBQLN3 UBQLN4 UBQLNL UBTD1 UBTD2 UHRF1 UHRF2 ZFAND4
